social behavior
Canis lupus familiaris, Gene Ontology annotations

Behavior directed towards society, or taking place between members of the same species. Occurs predominantly, or only, in individuals that are part of a group.

Identifier: GO:0035176
Synonyms: social behaviour
Parent terms: is a behavior; is a biological process involved in intraspecies interaction between organisms
Aspect: biological process
Evidence codes: IEA electronic annotation

Genes annotated directly: involved in, IEA (19):
ATXN1, ATXN1L, CIC, CNTNAP2, CX3CR1, EIF4EBP2, EN1, GRID1, GRP, KCNQ1, MAPK8IP2, NPAS4, NRXN2, OXTR, PTCHD1, SHANK1, SHANK2, SHANK3, TREM2
